Set: TG(18:1(11Z)/18:3(9Z,12Z,15Z)/22:4(7Z,10Z,13Z,16Z))
Species: Homo sapiens
Database: Harmonizome dataset HMDB Metabolites of Enzymes
Link: http://www.hmdb.ca/metabolites/HMDB49567
Set type: metabolite
Association: protein-metabolite associations by manual literature curation
Measurement: association by literature curation

Genes (34):
APOA5, PNLIP, LPL, CES1, APOA1, APOC3, MGLL, CPT1A, PNLIPRP2, LIPC, DGAT2, MOGAT1, CETP, PNPLA3, PNPLA4, CD36, MTTP, MOGAT3, MOGAT2, LIPA, APOB, CPT1B, PNLIPRP1, PLB1, P4HB,
DGAT1, CEL, APOE, SLC27A1, LIPE, CPT2, LIPG, LIPF, APOA4
